GO term: maturation of LSU-rRNA
Species: Xenopus laevis
Database: Gene Ontology annotations
Description: Any process involved in the maturation of a precursor Large SubUnit (LSU) ribosomal RNA (rRNA) molecule into a mature LSU-rRNA molecule.
Identifier: GO:0000470
Parent terms: is a rRNA processing; part of ribosomal large subunit biogenesis
Child terms with annotated genes: maturation of LSU-rRNA from tricistronic rRNA transcript (SSU-rRNA, 5.8S rRNA, LSU-rRNA) (7)
Aspect: biological process
Evidence codes: IEA electronic annotation

Genes annotated directly (1):
- rpf2.S (ribosome production factor 2 homolog S homeolog): acts upstream of or within, IEA

Further genes annotated to more specific terms (7):
bop1.L, bop1.S, pes1.L, pes1.S, rpl35.L, rpl35.S, wdr12.S
